cardiac cell development
Mus musculus, miEAA, miRPathDB GO Biological process mature

microRNAs (2):
mmu-miR-142a-5p mmu-miR-186-5p
